# resistance to spermidine

Organism: Schizosaccharomyces pombe
Source: PomBase single-locus phenotype annotations

An increased chemical resistance phenotype observed in the vegetative growth phase of the life cycle in which cells grow in the presence of a higher concentration of spermidine than normal.

Genes whose perturbation gives this phenotype (2):
- SPOM_SPBC409.08 (spermine family transporter): SPBC409.08delta (deletion, cell growth assay) PMID:30072377
- ppk31 (serine/threonine protein kinase Ppk31): ppk31delta (deletion, cell growth assay) PMID:30072377

Identifier: FYPO:0006779
Synonyms: resistance to spermidine during vegetative growth; resistant to spermidine
Parent terms: is a increased resistance to chemical during vegetative growth
